ATP23 (Homo sapiens): relations recorded in curated interaction databases

ATP23 interacts with ABI2 (IntAct/BioGRID) [PMID 32296183]; ACTN3 (IntAct/BioGRID) [PMID 32296183]; AIRIM (IntAct/BioGRID) [PMID 32296183]; AP2B1 (BioGRID) [PMID 25416956]; ATG5 (IntAct/BioGRID) [PMID 32296183]; ATG7 (IntAct/BioGRID) [PMID 28514442, 33961781]; BACH1 (IntAct/BioGRID) [PMID 28514442, 33961781]; BAG4 (IntAct/BioGRID) [PMID 32296183]; BCL6 (IntAct/BioGRID) [PMID 32296183]; CCDC120 (IntAct/BioGRID) [PMID 32296183]; CD79A (IntAct/BioGRID) [PMID 28514442, 33961781]; CHST12 (IntAct/BioGRID) [PMID 28514442, 33961781]; COP1 (BioGRID) [PMID 33961781]; CSPP1 (IntAct/BioGRID) [PMID 26186194, 28514442]; CSTF2 (IntAct/BioGRID) [PMID 32296183]; CSTF2T (IntAct/BioGRID) [PMID 32296183]; CTNNA3 (IntAct/BioGRID) [PMID 32296183]; DCPS (BioGRID) [PMID 29478914]; DET1 (BioGRID) [PMID 33961781]; DUSP21 (IntAct/BioGRID) [PMID 32296183]; DYNC1H1 (IntAct) [PMID 32814053]; ECM1 (BioGRID) [PMID 33961781]; EEF1D (IntAct/BioGRID) [PMID 28514442, 33961781]; EXOC8 (IntAct/BioGRID) [PMID 32296183]; FAM136A (IntAct/BioGRID) [PMID 28514442].
ATP23 interacts with FOXH1 (IntAct/BioGRID) [PMID 32296183]; FOXI1 (IntAct/BioGRID) [PMID 32296183]; FRS3 (IntAct/BioGRID) [PMID 32296183]; GLYCTK (IntAct/BioGRID) [PMID 32296183]; GUCD1 (IntAct/BioGRID) [PMID 32296183]; HLA-E (IntAct/BioGRID) [PMID 26186194, 28514442]; HNRNPF (IntAct/BioGRID) [PMID 32296183]; HOXA1 (IntAct/BioGRID) [PMID 32296183]; HR (IntAct/BioGRID) [PMID 32296183]; JMJD4 (BioGRID) [PMID 33961781]; KLC3 (IntAct/BioGRID) [PMID 32296183]; KLK6 (IntAct) [PMID 32814053]; KRTAP10-1 (BioGRID) [PMID 32296183]; LURAP1 (BioGRID) [PMID 33961781]; MAGEA9 (BioGRID) [PMID 33961781]; MAGEA9B (BioGRID) [PMID 33961781]; MGAT5B (BioGRID) [PMID 32296183]; MICALL2 (BioGRID) [PMID 36307841]; NUP35 (IntAct/BioGRID) [PMID 26186194, 28514442, 33961781]; PBXIP1 (BioGRID) [PMID 33961781]; PEAK1 (BioGRID) [PMID 33961781]; PIF1 (BioGRID) [PMID 33961781]; PLEKHA4 (BioGRID) [PMID 31091453]; PLSCR4 (IntAct/BioGRID) [PMID 32296183]; PPP1R16A (IntAct/BioGRID) [PMID 32296183].
ATP23 interacts with PROZ (IntAct/BioGRID) [PMID 28514442, 33961781]; STK16 (IntAct/BioGRID) [PMID 32296183]; TIMM8A (BioGRID) [PMID 33961781]; TM4SF20 (BioGRID) [PMID 33961781]; TMEM169 (BioGRID) [PMID 33961781]; TNNC1 (BioGRID) [PMID 33961781]; TRIP6 (BioGRID) [PMID 25416956]; TSSK3 (IntAct/BioGRID) [PMID 32296183]; XRCC6 (BioGRID/HPRD) [PMID 10219089]; ZIC1 (IntAct/BioGRID) [PMID 32296183].